Organism: Homo sapiens
Source: ChEA3 tissue library, ovary
Content: genes co-expressed with the factor in samples of this tissue

Co-expressed genes (300):
ZNF143, MBIP, DPH3, PPIL4, AK6, CCNH, RAD18, SUCLA2, RAB5A, CDK7, CLDND1, EEF1E1, MKRN2, CNBP, RABGEF1, TXNDC9, SMYD3, TFB2M, CRY1, ARMC8, PAK1IP1, CWC22, MRPL39, ZW10, MRPL51,
NGDN, UCHL3, MAPRE1, PGGT1B, RPL26L1, MLH1, PEX3, RARS1, SEC22B, DNAJC8, CDC123, RNASEH1, MRPL47, OSER1, ATP6V1D, ORC3, TAF1A, PTS, DNAJA1, EIF2S1, RBM7, SARNP, GTPBP4, TMA16, RNGTT,
ARF4, CFAP20, CARD16, SMN1, CDADC1, SMAP1, UBE2B, PAIP2, HBS1L, COQ10B, SNX6, TVP23B, UBE2V2, RPP40, TIMM22, RBM39, FKBPL, SIRAL1, ZNF22, ASF1A, NSF, SNW1, HIGD1A, ZMYM5, MRPS22,
NRBF2, POLR2K, YIPF6, BRIX1, DAD1, ZNF35, CWC27, RIOX2, RNF5, RAMAC, DAXX, GNG5, LIMA1, MRPS9, EIF2B3, SUMO1, RPF2, PTTG1, NCK1, TCEAL8, COX7A2, BRK1, SNX16, RARS2, TAF13,
NOP10, PFDN1, SBDS, HAUS6, POLR1F, TMEM50A, RP11-500M8.7, SLC71A1, SBNO1, C2orf76, UBE2J1, SLC25A17, BMS1, PPME1, STAM, DGUOK, RTCB, TRIP4, TMEM14A, GPN1, PIGK, CAPZA1, FKBP1C, TMEM43, CNOT9,
PSMB5, TOMM5, RHOA, RPL15, MRPL22, LSM6, HENMT1, CLIC4, VTA1, XAGE1B, PDCL3, YWHAE, LMAN2L, TMEM263, GPBP1, SF3B6, TDP1, CCNC, DCP1A, UTP15, NMD3, TMEM69, WDR36, BET1, IFT25,
MIER1, ATP5PO, RPP30, TEN1, DDX47, CFL2, MAPK1IP1L, MED27, RABIF, BRMS1L, TCEAL9, BCL10, MRPS10, PPP2R3C, PSMG2, CDC26, NOP16, C14orf39, RABL3, MNAT1, COMMD6, RPL7, UBE2V1, RNLS, RP11-3K16.1,
CLIC1, TCP11, TMX1, METTL18, LSM12, OGFOD1, TMEM242, DDX1, USPL1, NDUFA12, TCEAL1, PDZD11, DYNLL1, NDUFAF4, PSMA2, BUB1, ABT1, FARSB, TIMM23, RBM18, GLMN, SNU13, TXN, SFT2D1, RP11-234B24.6,
THAP1, DIAPH3, NIP7, NHEJ1, CYCS, C14orf119, SMU1, VDAC2, TRAF6, OBI1, FAM229B, NOC3L, GPN3, CWF19L2, RIOK2, GDI2, UBE2G1, TFB1M, RBM34, HNRNPF, CGAS, CALM2, BROX, HIKESHI, NIFK,
RP11-762I7.5, ABCF2, EFL1, SRP19, DNAJB4, OCIAD2, MRPL30, ARL8B, TIMM17A, CKLF, TGDS, RBX1, ACP1, CRIPT, DPM1, VPS26A, SKP1, FBXO3, PLAUR, SRFBP1, SPRTN, ANAPC13, DYNLT1, PSG9, HIBCH,
STRAP, SF3A3, MRPL44, FAM133B, TSR1, ANXA5, PRELID3B, POLR3G, SNRPC, WARS2, TPRKB, CCDC126, CDK2, AP3M1, RPL23AP97, HSF2, LYSMD3, RSL1D1, ABCB7, POMP, SELENOK, TTC27, DDX24, PTRHD1, RBPJ,
SRP72, POLR3B, RAB30, NECAP1, EIF4E, MICOS10, ALKBH8, DYNC1LI1, NUDCD1, YIPF5, CIAPIN1, MTPAP, UTP4, DERL2, PSMB1, STMN1, ECHDC1, NUDT15, RPL31, C1D, IMPA1, PSMB6, NDUFB3, PPP6C, MMADHC

Transcription factor: PHF20 (PHD finger protein 20)
